vacuolar transport (GO:0007034)
Saccharomyces cerevisiae, YeastEnrichr library GO Biological Process 2018

Set type: genes annotated to a Gene Ontology biological process

Genes (66):
BRO1, VPS4, ARL1, PHS1, VPS27, VPS54, VTI1, SPL2, MVP1, APM2, ATG18, VPS3, TLG2, GGA1, SNX4, PEP5, BOS1, APM1, VPS51, VTH1, VTC2, VPS8, SEC14, VTC1, SYN8,
SRN2, EMP70, VPS62, VPS13, VPS73, VPS20, VTC4, PEP1, VPS70, YHC3, YPP1, PEP3, VPS15, VTH2, PEP7, SNF7, YPT52, VPS68, VMA6, VPS24, VPS25, ROY1, VMA3, GGA2, VPS28,
STP22, VTC3, APM3, VPS21, YPT53, BOR1, VTA1, VPS52, BSD2, CCZ1, VPS64, AVT1, VPS63, VPS71, SNF8, VPS16
